transcription coactivator activity (GO:0003713)
Caenorhabditis elegans, WormEnrichr library GO Molecular Function 2018

Set type: genes annotated to a Gene Ontology molecular function

Genes (35):
set-27 nhr-8 taf-11.3 unc-55 ada-2 T13F2.2 nhr-48 taf-7.1 sex-1 jun-1 daf-12 set-16 sma-9 lin-40 nhr-85 taf-11.1 hmp-2 B0336.13 bar-1 eya-1 taf-11.2 taf-7.2 mdt-31 drap-1 dro-1
gtf-2A2 aptf-4 mdt-20 C18B2.4 wrm-1 wbp-2 mdt-15 aptf-3 sys-1 lpin-1
